# chronic inflammatory response to antigenic stimulus (GO:0002439)

Organism: Rattus norvegicus
Source: miEAA, GO Annotations indirect mature

microRNAs (1):
rno-miR-203a-3p
